Disease: Ritscher-Schinzel syndrome 4
Species: Homo sapiens
Database: GenCC gene-disease validity submissions
Identifier: MONDO:0030331

Genes (1):
- DPYSL5 (dihydropyrimidinase like 5): strong (autosomal dominant, Labcorp Genetics (formerly Invitae)) PMID:28135719 PMID:28191890; strong (autosomal dominant, G2P) PMID:33894126; strong (autosomal dominant, PanelApp Australia) PMID:33894126
